Gene set: hsa-miR-4430
Species: Homo sapiens
Database: Harmonizome dataset TargetScan Predicted Nonconserved microRNA Targets
Link: http://www.targetscan.org/cgi-bin/targetscan/vert_70/targetscan.cgi?mirg=hsa-miR-4430
Set type: microRNA
Association: target gene-microRNA associations predicted using nonconserved miRNA seed sequences
Measurement: association by computational motif search

Genes (849):
CLSPN, RPP14, CRYBG1, MBD4, CSAG3, CSAG1, FLNA, HADH, ZNF329, ZNF33B, DDB1, ST3GAL2, TMED9, MAP1LC3C, MRFAP1, MPI, CRLF3, TYROBP, PRADC1, ZNF705A, CCDC28A, THAP5, UGT2A3, CLDN12, TMEM139,
TECPR2, PPP4R3B, PSMD11, TIMM23, FARP1, DIPK1B, OR52I2, TREM1, ZNF765, HSPA1L, PPP1R3B, GEMIN4, LITAF, FHL2, BLTP3B, SPOCK2, CYP21A2, DISP2, CFH, LY6G5C, MRPL52, DRC7, MCUR1, ZNF707, SIRAL2,
KIF5C, SDHAF3, RAB2B, C2orf42, ANKHD1, LUC7L2, KRTAP4-7, TCP10L2, ZC3H8, FBXO45, RAD51, MIF4GD, RAMP1, IGFBP4, MROH7, LCORL, ZNF696, LYRM9, EFTUD2, TRIM40, HOGA1, RUBCNL, UBQLNL, L3MBTL2, ACO2,
SPSB3, RASGRP1, AKAP1, STC1, PEG10, DSCR4, SH2D4A, COA1, WWC1, APOC2, DGAT2L6, TACR2, ZNF577, CASP10, INPP4A, SFTPA1, CYTH2, POFUT2, FTL, ABCC9, COQ8A, IL20, RNF144B, SEZ6, SLC46A2,
METRNL, SLFN11, MYLK4, VWA5B1, PDGFC, SERHL2, MBNL2, INCENP, PHACTR4, B3GAT2, LYPD6, SLCO3A1, ENTREP3, XPO6, ENO4, STRA13, NPAP1, MLXIP, CORO1C, SLC2A1, NCAPH, SHISAL1, ZNF346, HEYL, SLC1A1,
TIFAB, C11orf91, LRRC28, FAM222B, LSP1, LY6E, SINHCAF, MYL6B, MAPK9, SEPHS1, STRADA, TOR1B, TM4SF19, ARHGEF17, STAU2, ATG13, SEC14L4, PIGZ, ABCF1, OGG1, LYSMD1, ZFP90, LST1, ZFR2, TARP,
CIAPIN1, RUFY3, PRPH, ERAP2, NUBP1, RHOJ, JMJD4, PRDM14, XCL2, XCL1, PRXL2B, ATAD3B, LTBP2, PRDM4, COPZ2, SLC44A4, DYM, PMP2, TRAPPC10, TTBK1, MMP19, TRIM26, KRT7, PCYT1B, SLC19A3,
IFITM10, FLNC, GLYCTK, CUEDC1, OBP2B, GUCD1, SPMIP8, ALDH6A1, SRGAP3, OBP2A, SMAGP, STPG1, RBP1, DPY19L1, OGFOD1, PDCD7, SEC22C, LARGE1, RNF24, CFAP44, MIEN1, KCTD21, HPS1, RMND1, UMOD,
TGIF2, TPD52L1, PTMS, THAP11, PPARD, HROB, VWA3A, PLA2G12B, ZNF223, TP53I11, SLC37A1, CLNS1A, CISD3, AQP11, RPP38-DT, ARHGAP30, GPKOW, SPRED2, ATXN7L1, PRR14L, ADAM11, MOCS1, CUBN, SLC6A4, PES1,
WIPI2, AAK1, EMILIN2, DOK3, SFXN2, HCP5, ATP8B3, ZNF169, AGAP9, STOM, GPIHBP1, PARP9, SH2D5, C1QTNF1, CYP11B2, GABRP, TMEM232, MTHFSD, POLA1, ANXA8, PRICKLE1, PIMREG, MTARC2, CCDC78, ZNF500,
RPRD1B, NUP188, OXNAD1, RASGRF1, RTN4, CGN, ATP11AUN, NPEPL1, TIMM22, RCAN3, ANXA8L1, GOLGA1, PROSER2, DPP6, SPATA2L, TTC5, FAM107A, ACBD7, MBP, SNX3, PRDM15, FAM161B, DIO1, GPM6A, RTL8C,
FLII, SLC29A4, TNFRSF25, GAL3ST3, GTF3C5, GJB5, MB21D2, SEMA4D, ACTA1, ERLIN2, CLLU1, FYB1, TLL2, NFAM1, NIPAL1, CCN2, SHB, SOX7, FAM169BP, CYB5R4, PTCD1, KIR2DL5A, CCNE2, ZNF317, MID2,
LATS1, AGPAT4, BHLHE40, IL6R, SLC25A29, RETSAT, PIGU, PLPPR2, TERT, MAP2K7, ATXN1, CACNA1H, ZBTB42, FLOT2, GALNT17, CYREN, HUWE1, DMBX1, HAVCR2, HJV, GASK1A, ATP5MF-PTCD1, AHNAK, RPAP1, FNTB,
CCDC142, PTGDR, IREB2, ZC3H4, FUT2, BCL2L11, ZMYND12, CYP2W1, TRPM3, KIR3DL1, GEMIN7, FOXP4, MGAT1, CYP26B1, MAPK4, INF2, KRT85, SCEL, SPATA31C2, MS4A2, SLC2A6, PLPP5, RAPGEF3, PCSK7, SDR16C5,
ZBTB7C, GJC1, AMOTL2, ZNF621, RGS16, CHURC1-FNTB, BTG2, ALPP, CCDC3, TMEM252, MKI67, MASP2, DEDD2, TAS2R1, DNAJC9, HYDIN, NOL8, RHPN1, EPPIN-WFDC6, HSD3B7, REC8, ZNF548, DAD1, KLHL42, TRIM31,
RFTN1, KIR2DL5B, AHCYL2, BMX, ACBD3, BAIAP2L1, POP4, FBXO31, CPA4, ZNF594, SPON1, HM13, SPRING1, TEX19, OR51E1, ADCY1, GIT2, EARS2, MIER2, SLC22A31, GPX7, ANAPC7, ZNF281, CHST3, HIF3A,
ATP11C, MYADML2, CASQ2, PLA2G2A, UNC13D, GRAMD2A, SLC7A14, ZNF211, GRIN3A, GFOD1, HCN3, PTPN7, SLC16A12, GRM4, PSMA2, ITGA3, ZBTB8B, MIEF2, MPHOSPH6, RAB34, ANKRD36B, OAS1, HDAC6, KLHL12, MEGF6,
PHACTR1, MARK4, NEDD9, FBXO36, SLC4A5, SGPL1, CC2D1B, STX1A, SMIM14, PLCXD3, GRAMD4, PSD3, EPPIN, PPP1R9A, ARHGEF37, ST6GAL1, ZDHHC11, SHISA4, MFSD6, TTL, NDUFA11, CD177, KCTD7, SLC8A3, PABPC1L,
EFEMP1, EXOC4, PPIL2, ZNF641, TYK2, CKLF-CMTM1, COL22A1, TMEM184A, HLA-DRA, CMTM1, DNMBP, PTPN2, UGT3A2, DNAJB12, SLC9B2, CDC25A, XPR1, NAP1L3, REEP5, SETD3, PGF, PABPN1, NTRK3, CCDC60, RBL1,
SLC4A1, ARMCX6, MRTO4, OPN5, ZNF805, FRMD1, FCRLA, CERK, CXCL16, UNC13A, ANKMY1, GLI2, WDTC1, GPR68, RNF20, INPP5J, SCG5, KLRC4-KLRK1, ERMP1, OR2H1, BTN3A3, LZTS2, BCL2L2-PABPN1, EFNB3, KLRK1,
PLA2G2D, SCUBE1, S100B, ZDHHC2, PDK2, ASL, MAK16, TENT5A, SPINK4, ZNF416, PLEKHG4B, RARB, CHD7, FBXL17, FAM170B, TSPAN18, ZNF180, TBC1D32, OPA1, CDC42BPA, CNTN6, CLDND1, EEF2KMT, MFAP1, ABHD4,
PPP3R2, TAOK2, PEDS1, SBF1, UNC45B, ADAMTSL1, SLC41A1, BCL2L13, AP4M1, TNFAIP1, PDPN, HIBCH, NRG1, ATRN, FGFR2, NYNRIN, SDK2, TXN, GIN1, CMTR2, PIK3R5, GBP4, RNF170, GATA6, APOF,
SPATA12, ERG28, MYH10, SUPT3H, PTGS1, USP46, DPPA5, RPL28, FMNL3, PDCL3, GFI1, FAM86B1, TNIP2, DNASE1L1, RAB8B, KRT80, CCDC24, ZNF17, DET1, ABCF2, USH1G, SDC3, LRRC38, MECR, FLVCR2,
NOL4, TSPEAR, MOB3C, WNT8B, LINC02902, PAPLN, FBXL19, PABPC5, FSTL3, PLN, APOBEC3H, PAK4, GOLM1, FAM86C1P, S100A11, MGAT4A, ZNF672, FADS6, APLN, RAD18, TGFBI, PLCB3, GATA5, RIC3, GIPC3,
ZNF20, BCAM, GABARAPL2, DPP3, PNPLA3, CBLN3, ARHGAP8, ATP9A, TRIOBP, SCRT1, CLDN19, GM2A, LRRN4CL, CCNG2, MBNL1, ZNF609, SHROOM4, UROC1, AAMP, TMEM63A, TPCN1, CD84, TFAM, NEU1, MAFF,
MSN, SIGLEC1, CTNNA2, VEZF1, RGL2, IGLL5, ZBED8L, RAB3IP, GNAZ, VPS39, M6PR, PADI3, AFAP1L1, PDE7A, SELENOV, METTL2A, WFDC5, SP8, SCAP, POMT2, NAIF1, RGS7BP, CALML6, ZFP14, FCER1G,
CNPY4, ZDHHC22, ARHGAP22, PRR5-ARHGAP8, ESS2, LAX1, LOC100287036, SLC22A9, SH2D7, PNMA3, PRR29, VTCN1, ADCY6, TAF1, TSBP1, ZNF488, DHRS4, ANKRD45, GSG1L, IL17C, PNPO, CCL16, DCAF11, SLC47A1, JPH3,
STK10, ADPRH, DHRS4L1, FNDC5, ACCSL, SMYD5, MPZL2, ADGRA1, QDPR, HOXD3, DLG4, PIK3R6, SLC5A5, ZNF607, KCNJ13, FAM163B, HGH1, JMJD8, TMEM106B, SLC15A2, KLHL31, PLA2G12A, CPSF7, ZNF586, NXPH3,
TRIM11, TDRD5, IGLL1, NKIRAS2, URM1, TMC5, CNTNAP5, BGN, ERLEC1, BMP8B, RRP8, CCN4, SH3PXD2A, MOB1B, CHD2, TIMELESS, KRTAP5-9, SACK1C, PIK3CG, PRKAR2A, BHMT2, ZNF280D, PTPRJ, MKRN2, TESPA1,
ERICH3, SYN2, GTF2F1, ZNF134, C11orf21, PRPF38A, ADGRG3, PTPN11, DYDC2, MGP, WDR13, VAV3, CLMB, NFATC4, KBTBD3, PRX, PROSER3, ALDH3B2, RFLNB, HLA-DOB, EMILIN3, NADK, TADA3, AQP2, TUBGCP4,
MOG, ARC, TMEM67, ERCC6, WWP1, ERMAP, IL20RA, SEMA4C, GABARAP, NKG7, RANBP3, VAMP1, IFT38, SFXN3, RFC3, GPBAR1, USP30, CD300LG, MSANTD2, PIK3AP1, ENOSF1, RAMP3, FLT4, BTN3A2, GPRIN1,
TRMT10B, CDA, MDM2, SLC25A45, SNX19, AGO1, DBH, BEST3, PBRM1, PKD1L1, FBXL13, CASS4, PLIN4, CCDC40, SBNO1, OR10W1, AOC3, PPM1M, ST3GAL1, NCOA7, CPLX3, ELMO2, INTS7, CFAP221, CIMIP2B,
OBSL1, GOLGA3, COQ8B, TSHZ2, BCR, PLP2, GYPE, KBTBD13, MACF1, CDH26, REG4, PACS1, CES4A, LOC100132146, GPR153, SEMA4B, PRKAR1A, PRXL2A, PRR3, MXD3, APCDD1L, VNN2, THOC5, CEP126, MGRN1,
C11orf68, TM2D3, POLDIP2, PRKACG, SLC38A12, FCF1, PACC1, DNAJB5, KRTAP4-9, TSHR, ADSS1, ACP3, NSD3, OGFOD3, FRS3, CLEC2D, FANCD2OS, MRPS16, SYVN1, CEACAM5, ATAD1, NIPAL3, POLR3D, POU2F2
